Organism: Rattus norvegicus
Source: Gene Ontology annotations
Aspect: molecular function
Evidence codes: ISO sequence orthology; ISS sequence or structural similarity

Genes annotated directly (3):
- Aqp1 (aquaporin 1): enables, ISO
- Aqp11 (aquaporin 11): enables, ISO
- Aqp9 (aquaporin 9): enables, ISS; ISO

GO term: hydrogen peroxide channel activity
Enables the energy-independent facilitated diffusion of H2O2 through a transmembrane aqueous pore or channel.
Identifier: GO:0140070
Parent terms: is a channel activity
